contractile vacuolar membrane
Homo sapiens, Harmonizome dataset COMPARTMENTS Text-mining Protein Localization Evidence Scores

The lipid bilayer surrounding the contractile vacuole. (Gene Ontology, GO_0031164)

Set type: cellular component
Association: protein-cellular component associations from automated text-mining of biomedical literature
Measurement: association by text-mining

Genes (19):
MAN2B1, LYST, MYO1E, MYO1C, ATP12A, ATP4A, BBS2, MYO1B, MALT1, MYO1A, HLA-E, PLS1, GFER, CALM2, CALM3, CALM1, ALPG, ALPL, ALPP
